# epsilon dna polymerase complex

Organism: Homo sapiens
Source: Harmonizome dataset COMPARTMENTS Curated Protein Localization Evidence Scores
Set type: cellular component
Association: protein-cellular component associations by integrating evidence from manual literature curation
Measurement: association by literature curation

A heterotetrameric DNA polymerase complex that catalyzes processive DNA synthesis in the absence of PCNA, but is further stimulated in the presence of PCNA. The complex contains a large catalytic subunit and three small subunits, and is best characterized in Saccharomyces, in which the subunits are named Pol2p, Dpb2p, Dpb3p, and Dpb4p. Some evidence suggests that DNA polymerase epsilon is the leading strand polymerase; it is also involved in nucleotide-excision repair and mismatch repair. (Gene Ontology, GO_0008622)

Genes (5):
CHRAC1, POLE3, POLE, POLE2, POLE4
